Organism: Drosophila melanogaster
Source: FlyEnrichr library GO Biological Process 2018
Set type: genes annotated to a Gene Ontology biological process

Genes (68):
Oga E(Pc) Ada3 PolE4 Spt20 wda Chrac-14 Atac1 Ada1-2 mof Atac3 Gas41 YL-1 Elp3 rept Sgf29 Caf1-55 Ing3 Hcf Bap55 chm trx wds CG12560 Spt3
eco l(1)G0020 dom Mnat9 Taf12 DMAP1 Act87E Brd8 Taf9 Elp4 enok Brca2 Naa30A D12 Br140 Naa60 nej pont Nipped-A Spt7 Taf1 Atac2 Ada2b Tip60 Naa20A
san MrgBP Ada1-1 Taf10b CG10931 HDAC4 Hat1 MRG15 Rcd1 Gcn5 msl-3 NC2beta Eaf6 Sbf Ada2a vnc EAChm Ing5

Set: histone acetylation (GO:0016573)
